PEX12 (Homo sapiens): relations recorded in curated interaction databases

PEX12 interacts with ACSL5 (IntAct/BioGRID) [PMID 32296183]; ADIPOQ (IntAct/BioGRID) [PMID 32296183]; AKAP1 (BioGRID) [PMID 34079125]; APEX1 (BioGRID) [PMID 28986522]; BNIP2 (IntAct/BioGRID) [PMID 32296183]; BTN2A2 (IntAct/BioGRID) [PMID 32296183]; C5orf46 (IntAct/BioGRID) [PMID 32296183]; CDK5R1 (BIND) [PMID 12096124]; CLDN10 (IntAct/BioGRID) [PMID 32296183]; COL8A2 (BioGRID) [PMID 32296183]; CXCL16 (BioGRID) [PMID 32296183]; CYBC1 (IntAct/BioGRID) [PMID 32296183]; DNAJC30 (IntAct/BioGRID) [PMID 32296183]; ERMP1 (IntAct/BioGRID) [PMID 32296183]; FA2H (IntAct/BioGRID) [PMID 32296183]; FKBP8 (IntAct/BioGRID) [PMID 32296183]; FXYD6 (IntAct/BioGRID) [PMID 32296183]; GJB2 (IntAct/BioGRID) [PMID 32296183]; HNF4A (BIND) [PMID 14988562]; IER3IP1 (IntAct/BioGRID) [PMID 32296183]; MARCHF2 (IntAct/BioGRID) [PMID 32296183]; MGLL (IntAct/BioGRID) [PMID 32296183]; NKG7 (IntAct/BioGRID) [PMID 32296183]; NRM (IntAct/BioGRID) [PMID 32296183]; PEX10 (BIND/BioGRID/HPRD) [PMID 10562279, 10837480, 12096124].
PEX12 interacts with PEX14 (BioGRID) [PMID 21525035]; PEX19 (BIND/IntAct/BioGRID/HPRD) [PMID 10704444, 11390669, 12096124]; PEX2 (BioGRID) [PMID 33961781]; PEX3 (BioGRID) [PMID 34079125]; PEX5 (BIND/IntAct/BioGRID/HPRD) [PMID 10562279, 10837480, 12096124, 12456682, 22002062, 30378028]; PNLIPRP1 (IntAct/BioGRID) [PMID 32296183]; PTPN9 (IntAct/BioGRID) [PMID 32296183]; RBFA (IntAct/BioGRID) [PMID 32296183]; RNF4 (BioGRID) [PMID 29180619]; SEC22A (IntAct/BioGRID) [PMID 32296183]; SEC61G (IntAct/BioGRID) [PMID 32296183]; SMCO4 (IntAct/BioGRID) [PMID 32296183]; SRGN (IntAct/BioGRID) [PMID 32296183]; STX8 (IntAct/BioGRID) [PMID 32296183]; THSD7B (IntAct/BioGRID) [PMID 32296183]; TMEM11 (IntAct/BioGRID) [PMID 32296183]; TMEM222 (IntAct/BioGRID) [PMID 32296183]; TREX1 (IntAct/BioGRID) [PMID 32296183]; TTPA (IntAct/BioGRID) [PMID 32296183].
PEX12 is in a complex with PEX10 (IntAct) [PMID 14681455, 24662292]; PEX2 (IntAct) [PMID 14681455, 24662292].